# pal-1 (Homeobox protein pal-1) (part 1 of 4)

Organism: Caenorhabditis elegans
Source: TF2DNA, genes with a predicted binding site upstream

Predicted targets (11127):
21ur-10032, 21ur-11429, 21ur-11728, 21ur-12337, 21ur-12634, 21ur-13277, 21ur-13395, 21ur-13999, 21ur-14437, 21ur-14652, 21ur-14777, 21ur-14916, 21ur-14945, 21ur-15312, 21ur-15319, 21ur-15364, 21ur-15405, 21ur-15455, 21ur-15540, 21ur-4153, 21ur-9334, 2RSSE.2, aagr-1, aagr-3, aagr-4,
aaim-1, aakb-1, aakb-2, aakg-3, aakg-5, aap-1, aars-1, aass-1, aat-3, aat-6, aat-8, aatf-1, abcf-1, abcf-3, abch-1, abcx-1, abf-5, abhd-12, abhd-3.1, abhd-3.2, abhd-5.1, abl-1, abt-1, abt-2, abt-4,
abt-5, abt-6, abtm-1, abts-1, abts-2, abts-3, abts-4, abu-11, abu-12, abu-15, abu-3, abu-5, abu-7, abu-8, abu-9, AC3.12, AC8.10, AC8.12, AC8.3, AC8.7, acaa-2, acbp-1, acbp-3, acbp-5, acbp-7,
acc-2, acd-2, acd-3, acd-4, acd-5, acdh-1, acdh-2, acdh-4, acdh-6, acds-10, ace-1, ace-4, acer-1, acin-1, acl-1, acl-13, acl-14, acl-2, acl-5, acl-6, acl-7, acl-8, acl-9, acly-1, acly-2,
acn-1, aco-1, aco-2, acox-1.1, acox-1.3, acox-1.4, acox-1.5, acp-1, acp-3, acp-4, acp-6, acr-10, acr-11, acr-14, acr-15, acr-16, acr-17, acr-19, acr-24, acr-25, acr-3, acr-6, acr-7, acr-8, acs-10,
acs-13, acs-14, acs-15, acs-17, acs-19, acs-2, acs-21, acs-22, acs-23, acs-25, acs-3, acs-5, acs-6, acs-7, acsd-1, act-2, actl-1, adah-1, adbp-1, add-1, add-2, adh-1, ador-1, adr-1, ads-1,
adsl-1, adss-1, adt-2, adt-3, aex-3, aex-4, aex-5, aexr-2, aexr-3, afd-1, affl-1, affl-2, agef-1, agr-1, ags-3, agt-1, agt-2, agxt-1, AH10.2, AH10.3, AH10.4, AH6.17, AH6.3, AH9.4, aha-1,
ahcy-1, aho-3, ahsa-1, aipr-1, air-1, air-2, akt-2, alg-1, alg-2, alg-4, alg-5, algn-11, algn-12, algn-13, algn-14, algn-5, algn-6, algn-7, algn-8, algn-9, alh-11, alh-12, alh-13, alh-2, alh-3,
alh-8, alr-1, alx-1, aly-2, ama-1, aman-2, aman-3, amdh-1, ampd-1, amt-1, amt-4, amx-2, amx-3, anat-1, anc-1, angl-1, ani-2, anmt-3, anoh-1, anoh-2, anr-11, ant-1.1, ant-1.2, apa-2, apb-1,
apb-3, apc-1, apc-10, ape-1, apg-1, aph-1, aph-2, apl-1, apm-3, apn-1, app-1, appg-2, aprt-1, aptf-1, aptf-3, aptf-4, apy-1, aqp-10, aqp-11, aqp-6, aqp-9, ard-1, arf-1, arf-6, arg-1,
argk-1, ari-1.1, ari-1.2, ari-1.3, ari-2, arl-1, arl-3, arl-5, arl-6, arp-1, arp-11, arr-1, arrd-12, arrd-13, arrd-15, arrd-16, arrd-2, arrd-20, arrd-22, arrd-28, arrd-3, arrd-4, arrd-6, arrd-7, arrd-9,
art-1, arv-1, arx-1, arx-4, arx-7, asah-2, asb-2, ascc-1, asd-1, asd-2, asg-1, asg-2, asic-2, asm-1, asna-1, asns-1, asp-12, asp-14, asp-16, asp-17, asp-2, asp-3, asp-7, asp-8, asp-9,
aspm-1, atat-2, ate-1, atf-8, atg-10, atg-16.1, atg-16.2, atg-2, atg-4.2, atg-9, atgp-1, ath-1, athp-2, athp-3, atic-1, atln-2, atm-1, atn-1, atp-2, atp-4, atrn-1, attf-2, attf-3, atx-3, avr-15,
axl-1, B0001.2, B0001.7, B0001.8, B0019.2, B0024.15, B0024.18, B0024.3, B0025.4, B0025.5, B0034.4, B0034.5, B0035.13, B0035.15, B0035.21, B0035.3, B0041.1, B0041.5, B0041.8, B0198.2, B0205.12, B0205.14, B0205.4, B0205.5, B0205.8,
B0207.1, B0207.10, B0207.2, B0207.9, B0212.3, B0212.6, B0222.10, B0222.11, B0228.1, B0228.6, B0238.15, B0244.15, B0244.4, B0250.5, B0252.1, B0252.3, B0252.5, B0261.6, B0261.9, B0272.3, B0272.4, B0273.1, B0273.115, B0280.11, B0280.17,
B0280.2, B0280.7, B0280.9, B0281.3, B0281.6, B0285.3, B0285.6, B0286.1, B0294.1, B0302.5, B0303.16, B0303.4, B0303.7, B0304.2, B0304.4, B0310.2, B0334.10, B0334.20, B0361.11, B0361.9, B0379.1, B0379.6, B0379.7, B0391.14, B0391.3,
B0393.4, B0393.5, B0393.7, B0393.8, B0393.9, B0403.5, B0416.10, B0416.11, B0416.2, B0416.4, B0432.11, B0432.8, B0432.9, B0454.26, B0454.6, B0454.8, B0457.4, B0462.5, B0464.6, B0464.9, B0478.3, B0496.2, B0496.6, B0507.1, B0507.15,
B0507.2, B0507.4, B0507.5, B0507.6, B0507.7, B0507.8, B0507.9, B0511.12, B0511.17, B0511.6, B0513.6, B0524.2, B0524.3, B0524.4, B0524.6, B0546.4, B0546.5, B0554.5, B0563.10, B0563.18, B0563.6, B0563.7, B0563.9, B0564.6, B0564.9,
baf-1, bah-1, bah-2, BAH-4, bam-2, basl-1, bath-1, bath-13, bath-15, bath-19, bath-25, bath-26, bath-28, bath-29, bath-31, bath-33, bath-36, bath-37, bath-38, bath-40, bath-44, bath-46, bath-47, bath-7, bath-9,
baz-2, bbs-2, bbs-4, bbs-8, bcc-1, bckd-1B, bcl-11, bcl-7, bcmo-1, bcs-1, BE10.3, BE10.4, bec-1, ben-1, best-1, best-10, best-12, best-13, best-14, best-15, best-16, best-17, best-18, best-2, best-20,
best-21, best-22, best-26, best-4, best-5, best-6, bet-1, bet-2, bgal-1, bgal-2, bgnt-1.1, bgnt-1.3, bgnt-1.4, bgnt-1.5, bgnt-1.6, bgnt-1.8, bigr-1, bir-1, bir-2, bkip-1, bli-1, bli-4, bli-6, blos-1, blos-2,
blos-4, blos-9, bltp-3B, bmk-1, bmy-1, bop-1, bra-2, brap-2, brc-1, brc-2, brd-1, bre-2, bre-3, brf-1, brp-1, btb-1, btb-11, btb-14, btb-15, btb-16, btb-17, btb-18, btb-2, btb-5, btb-9,
btbd-10, btbz-2, bub-3, bud-13, bud-31, bus-1, bus-10, bus-12, bus-2, bus-22, bus-28, bus-4, bus-5, bus-8, byn-1, C01A2.1, C01A2.9, C01B10.11, C01B10.44, C01B10.7, C01B4.6, C01B7.5, C01B7.7, C01B9.1, C01C4.2,
C01F6.14, C01G10.1, C01G10.14, C01G10.18, C01G10.4, C01G10.7, C01G12.9, C01G5.4, C01G6.2, C01G8.1, C01H6.4, C01H6.8, C02B10.4, C02B8.1, C02B8.6, C02D5.4, C02F12.5, C02F12.8, C02F4.4, C02F5.13, C02F5.3, C02F5.5, C02G6.1, C02H6.3, C03B1.10,
C03B1.13, C03B1.14, C03B1.2, C03B1.3, C03B1.4, C03B1.5, C03B1.7, C03B1.9, C03C10.5, C03C11.1, C03E10.3, C03F11.2, C03F11.4, C03G5.14, C03G6.6, C03H12.1, C03H5.4, C03H5.5, C03H5.6, C04A11.5, C04B4.1, C04C3.6, C04C3.7, C04E12.5, C04E6.4,
C04E6.5, C04E6.7, C04E6.8, C04E7.3, C04E7.4, C04F12.12, C04F12.7, C04F12.8, C04F5.8, C04G2.10, C04G6.4, C04H5.1, C04H5.7, C05A2.4, C05B5.1, C05B5.11, C05B5.16, C05B5.2, C05B5.4, C05B5.5, C05C10.2, C05C10.3, C05C10.8, C05C12.1, C05C12.4,
C05C12.5, C05C12.6, C05C8.1, C05C8.5, C05C9.2, C05C9.3, C05D11.1, C05D11.13, C05D12.2, C05D12.3, C05D12.7, C05D9.3, C05D9.9, C05E11.2, C05E11.6, C05E4.12, C05E4.7, C05G5.5, C06A1.6, C06A1.7, C06A5.10, C06A5.12, C06A5.2, C06A5.3, C06A5.8,
C06A6.2, C06A6.4, C06A8.6, C06B3.1, C06B3.16, C06B3.6, C06B8.3, C06B8.7, C06C3.10, C06C3.12, C06C3.3, C06C3.4, C06C3.7, C06C3.9, C06C6.6, C06C6.7, C06E1.1, C06E1.11, C06E2.9, C06E4.2, C06E7.4, C06E7.88, C06G3.3, C06G4.4, C06G4.6,
C06H2.7, C06H5.11, C06H5.14, C07A12.18, C07A9.10, C07A9.13, C07A9.9, C07B5.2, C07B5.8, C07C7.1, C07D10.1, C07D10.5, C07D10.6, C07D8.5, C07D8.6, C07E3.10, C07E3.4, C07G1.6, C07G1.7, C07G3.10, C07H4.1, C07H6.2, C07H6.9, C08A9.10, C08A9.3,
C08B11.9, C08B6.10, C08B6.11, C08B6.2, C08B6.6, C08B6.8, C08E3.1, C08E3.13, C08E3.14, C08E3.15, C08E8.1, C08E8.11, C08E8.2, C08E8.3, C08E8.6, C08F1.10, C08F1.11, C08F1.6, C08F11.1, C08F11.13, C08F11.17, C08F11.2, C08F11.3, C08F8.13, C08F8.15,
C08F8.3, C08F8.6, C08G5.1, C08G5.3, C08G5.6, C08G5.7, C08H9.18, C09B7.2, C09B8.3, C09B9.2, C09B9.85, C09D4.2, C09D4.3, C09D4.9, C09E7.5, C09E9.1, C09F12.3, C09F9.1, C09G1.2, C09G9.3, C09G9.8, C09H10.5, C09H10.9, C09H5.1, C10A4.1,
C10A4.10, C10A4.13, C10A4.3, C10A4.7, C10A4.9, C10C5.4, C10C6.13, C10C6.3, C10E2.1, C10E2.2, C10E2.5, C10F3.7, C10G11.1, C10G11.6, C10G11.8, C10G8.2, C10G8.3, C10G8.8, C11D2.3, C11D2.4, C11E4.7, C11E4.8, C11G6.2, C11H1.5, C11H1.7,
C12D12.3, C12D12.4, C12D5.4, C12D8.20, C12D8.9, C13A2.11, C13A2.12, C13A2.2, C13A2.3, C13A2.4, C13A2.7, C13B7.6, C13B9.2, C13C4.6, C13C4.7, C13C4.8, C13E3.1, C13F10.6, C13F10.7, C13G3.1, C13G5.2, C14A11.6, C14A4.13, C14A4.7, C14A4.8,
C14A6.12, C14A6.13, C14A6.3, C14A6.6, C14B1.2, C14B1.7, C14B4.2, C14B9.10, C14B9.3, C14C10.1, C14C11.1, C14C11.7, C14C6.13, C14C6.5, C14C6.7, C14E2.1, C14E2.3, C14E2.4, C14E2.5, C14E2.7, C14F11.7, C14H10.2, C14H10.3, C15A11.2, C15A11.4,
C15B12.8, C15B12.9, C15C6.2, C15C8.4, C15C8.5, C15C8.6, C15C8.7, C15C8.8, C15F1.5, C15F1.8, C15H11.1, C15H11.10, C15H11.13, C15H7.3, C15H7.4, C16A11.10, C16A11.3, C16A11.4, C16A11.5, C16A11.7, C16A3.5, C16A3.6, C16C10.13, C16C10.9, C16C2.4,
C16C4.1, C16C8.10, C16C8.11, C16C8.14, C16C8.18, C16C8.21, C16C8.22, C16C8.4, C16C8.7, C16C8.8, C16D2.3, C16D6.3, C16D9.4, C16D9.5, C16D9.6, C16D9.8, C16D9.9, C16E9.1, C17A2.3, C17B7.12, C17B7.2, C17B7.4, C17B7.8, C17B7.9, C17C3.11,
C17C3.13, C17C3.5, C17C3.9, C17D12.5, C17E4.1, C17E4.11, C17E4.19, C17E4.2, C17E7.4, C17F3.1, C17F4.11, C17F4.3, C17F4.7, C17F4.8, C17G1.14, C17G1.2, C17G10.1, C17G10.3, C17G10.7, C17H11.6, C17H12.11, C17H12.12, C17H12.2, C17H12.3, C17H12.5,
C18A11.3, C18A11.4, C18A11.6, C18A3.11, C18A3.7, C18B10.6, C18B12.4, C18B2.4, C18C4.7, C18D1.2, C18D11.3, C18D11.6, C18D11.7, C18D11.9, C18D4.3, C18D4.6, C18D4.8, C18E3.1, C18E3.3, C18E3.4, C18E9.5, C18E9.7, C18F10.2, C18F10.9, C18G1.1,
C18G1.8, C18H2.2, C18H7.1, C18H7.11, C18H7.12, C18H7.13, C18H7.7, C18H9.1, C23F12.3, C23F12.4, C23G10.1, C23G10.10, C23G10.11, C23G10.2, C23G10.5, C23H3.5, C23H3.9, C23H4.6, C23H4.8, C23H5.11, C23H5.15, C24A11.1, C24A3.2, C24A3.4, C24A3.9,
C24B5.4, C24D10.2, C24D10.5, C24D10.9, C24F3.2, C24G6.8, C24H11.1, C24H11.2, C24H12.11, C24H12.2, C24H12.4, C24H12.6, C24H12.7, C25A1.1, C25A1.15, C25A1.16, C25A11.1, C25A11.2, C25A6.1, C25A8.1, C25A8.5, C25B8.8, C25D7.10, C25D7.16, C25D7.5,
C25D7.9, C25E10.4, C25F6.1, C25F6.8, C25F9.11, C25F9.12, C25F9.13, C25F9.14, C25F9.2, C25G4.3, C25G4.8, C25H3.1, C25H3.14, C25H3.15, C25H3.3, C25H3.8, C26B2.2, C26B2.5, C26B2.8, C26B9.1, C26B9.3, C26B9.5, C26C6.10, C26C6.6, C26C6.8,
C26C6.9, C26D10.3, C26D10.7, C26E1.1, C26E1.2, C26E6.1, C26E6.12, C26F1.1, C26G2.2, C26H9A.3, C27A12.4, C27A2.7, C27A7.3, C27A7.8, C27B7.2, C27B7.7, C27B7.9, C27C7.7, C27D6.3, C27D8.2, C27D8.3, C27D8.4, C27D9.1, C27F2.10, C27F2.6,
C27F2.7, C27F2.9, C27H2.2, C27H5.6, C28A5.6, C28C12.1, C28C12.11, C28C12.12, C28D4.5, C28D4.8, C28F5.4, C28G1.10, C28H8.3, C28H8.5, C28H8.8, C29A12.1, C29A12.22, C29A12.6, C29E4.10, C29E4.12, C29E4.13, C29E4.14, C29F3.7, C29F4.3, C29F5.8,
C29F7.1, C29F7.10, C29F7.2, C29F7.3, C29F9.6, C29G2.2, C29G2.3, C29G2.6, C29H12.2, C30A5.10, C30A5.4, C30E1.2, C30E1.3, C30E1.7, C30E1.8, C30F12.2, C30F12.4, C30F12.5, C30G12.2, C30G12.4, C30G4.4, C30G4.5, C30G7.3, C30G7.4, C30G7.5,
C30H6.8, C30H6.9, C31A11.13, C31B8.1, C31B8.12, C31B8.16, C31C9.6, C31E10.1, C31E10.4, C31E10.5, C31E10.6, C31G12.3, C31H1.1, C31H1.2, C31H1.5, C31H2.4, C31H5.1, C31H5.4, C31H5.5, C31H5.6, C32A9.1, C32B5.15, C32D5.10, C32D5.12, C32D5.7,
C32E8.9, C32H11.11, C33A12.19, C33B4.2, C33B4.4, C33B4.5, C33C12.1, C33C12.4, C33D3.3, C33D3.4, C33D3.5, C33D9.10, C33D9.3, C33D9.6, C33D9.8, C33E10.10, C33E10.5, C33E10.6, C33E10.8, C33F10.1, C33F10.11, C33F10.4, C33G3.4, C33G3.5, C33G3.6,
C33G8.13, C33H5.1, C33H5.13, C33H5.16, C34B2.11, C34B2.4, C34B2.9, C34B4.3, C34B4.4, C34B7.1, C34C12.6, C34C12.8, C34C6.2, C34C6.9, C34D1.4, C34D4.10, C34D4.2, C34D4.3, C34E10.10, C34E10.9, C34E11.4, C34E7.3, C34F11.1, C34F11.2, C34F11.5,
C34F6.1, C34F6.11, C34F6.12, C34F6.7, C34F6.9, C34G6.3, C34H4.1, C34H4.5, C35A11.2, C35A11.4, C35A5.11, C35A5.3, C35A5.6, C35B1.2, C35B1.5, C35B1.8, C35B8.3, C35C5.10, C35C5.9, C35D10.10, C35D10.12, C35D10.17, C35D10.3, C35D10.5, C35D10.6,
C35D10.7, C35D6.4, C35E7.4, C36A4.4, C36B1.11, C36B1.13, C36B1.14, C36B1.9, C36B7.2, C36B7.6, C36B7.8, C36C5.4, C36C9.4, C36C9.6, C36E8.6, C36F7.5, C37A2.8, C37A5.5, C37A5.7, C37C3.10, C37C3.11, C37C3.2, C37C3.9, C37E2.3, C37H5.14,
C38C3.3, C38C3.8, C38C5.1, C38C6.3, C38D9.13, C38D9.2, C38D9.8, C38H2.2, C38H2.3, C39B10.3, C39B10.4, C39B10.5, C39B5.14, C39B5.5, C39D10.1, C39D10.11, C39D10.7, C39D10.8, C39E6.2, C39E9.7, C39E9.8, C39F7.1, C40A11.2, C40A11.7, C40H1.7,
C40H1.9, C41D11.10, C41D11.4, C41G11.1, C41G6.12, C41G7.15, C41G7.8, C41H7.1, C42C1.12, C42C1.3, C42C1.6, C42C1.9, C42D8.1, C42D8.9, C43E11.12, C43F9.11, C43F9.5, C43H6.4, C43H6.6, C44B11.1, C44B12.3, C44B12.6, C44B7.11, C44B7.5, C44B7.7,
C44B9.2, C44C10.10, C44C10.12, C44C10.15, C44C10.3, C44C10.5, C44C10.7, C44C10.9, C44C11.6, C44E12.1, C44E4.5, C44F1.1, C44H9.6, C44H9.7, C45B11.5, C45B11.6, C45B11.8, C45B11.9, C45B2.6, C45E1.5, C45G3.4, C45G7.4, C45G9.10, C45G9.11, C45G9.12,
C45G9.14, C45G9.2, C45G9.6, C45G9.9, C45H4.13, C46A5.1, C46A5.6, C46C11.4, C46C2.2, C46C2.3, C46C2.5, C46C2.6, C46E10.1, C46E10.9, C46F11.5, C46G7.1, C46H11.1, C46H11.2, C46H11.7, C46H3.1, C46H3.2, C47A10.12, C47A4.3, C47B2.2, C47B2.9,
C47C12.2, C47D12.2, C47D12.5, C47E12.10, C47E12.12, C47E12.13, C47E12.2, C47E8.1, C47E8.11, C47E8.3, C47E8.4, C47F8.5, C47F8.7, C48B4.12, C48B4.3, C48B4.7, C48B4.8, C48B4.9, C48B6.2, C48B6.9, C48D1.1, C48D5.3, C48E7.6, C48E7.7, C49A1.10,
C49A9.1, C49A9.10, C49A9.2, C49A9.4, C49A9.5, C49A9.6, C49A9.9, C49C3.10, C49C3.15, C49C3.20, C49C3.21, C49C3.7, C49C3.8, C49C3.9, C49C8.1, C49D10.7, C49F5.8, C49F8.1, C49G7.1, C49G7.10, C49G7.12, C49G7.7, C49H3.12, C49H3.16, C50A2.7,
C50B6.1, C50B6.3, C50B6.7, C50B6.9, C50B8.6, C50D2.1, C50D2.10, C50D2.2, C50D2.7, C50E10.1, C50E10.2, C50E3.11, C50E3.15, C50E3.7, C50E3.9, C50F2.1, C50F2.2, C50F4.1, C50F4.10, C50F4.12, C50F4.16, C50F4.4, C50F4.6, C50F7.3, C50F7.5,
C50F7.9, C50H11.13, C50H2.4, C50H2.5, C51E3.10, C51E3.9, C52A10.3, C52A11.5, C52B9.10, C52B9.4, C52D10.1, C52D10.3, C52E2.2, C52E2.3, C52E2.4, C52E2.5, C52E4.12, C52E4.7, C52G5.2, C53A3.1, C53A3.3, C53A5.11, C53A5.13, C53A5.16, C53A5.9,
C53B4.2, C53B7.2, C53B7.3, C53C11.5, C53C7.3, C53D6.11, C53D6.5, C53D6.6, C53D6.7, C53D6.8, C54C8.4, C54D1.7, C54D10.13, C54D10.4, C54D10.5, C54D10.9, C54D2.6, C54E10.6, C54E10.7, C54E10.8, C54E4.5, C54F6.12, C54F6.16, C54F6.18, C54F6.3,
C54F6.5, C54F6.6, C54G4.2, C54G4.3, C54G4.4, C54G4.5, C54G6.3, C54G7.1, C55A1.11, C55A1.6, C55A1.7, C55A1.9, C55A6.10, C55A6.11, C55A6.12, C55A6.3, C55A6.4, C55A6.6, C55A6.7, C55B6.1, C55B6.4, C55B7.11, C55B7.3, C55C3.1, C55C3.2,
C55C3.8, C56C10.11, C56C10.6, C56C10.7, C56E6.2, C56E6.9, C56G2.15, C56G2.5, C56G2.9, C56G3.2, caap-1, cacn-1, cah-1, cah-3, cah-4, cah-5, cal-2, cal-3, cal-4, cal-7, calf-1, cand-1, cank-26, capa-1, capg-1,
capg-2, car-1, cars-1, cas-2, casc-3, cash-1, cat-1, cat-6, catp-1, catp-5, catp-8, cbd-1, cbp-1, cbpl-1, cbs-1, cbs-2, CC8.3, ccb-2, ccch-5, cccp-1, ccct-1, ccd-5, ccdc-12, ccdc-149, ccep-135,
ccep-290, ccf-1, ccpp-1, cct-1, cct-2, cct-3, cct-6, ccz-1, CD4.1, CD4.11, CD4.5, CD4.8, cdc-14, cdc-25.2, cdc-26, cdc-37, cdc-42, cdc-48.2, cdc-5L, cdc-6, cdc-7, cdc-73, cdd-1, cdf-2, cdgs-1,
cdh-10, cdh-4, cdh-7, cdh-9, cdk-1, cdk-11.2, cdk-2, cdk-7, cdka-1, cdkl-1, cdkr-3, cdl-1, cdr-1, cdr-2, cdr-3, cdr-4, cdr-6, cdt-2, CE7X_3.1, CE7X_3.2, cebp-2, cec-10, cec-2, cec-3, cec-5,
cec-6, cec-7, ced-11, ced-12, ced-13, ced-3, ced-4, ced-5, ced-7, ced-9, cee-1, ceh-1, ceh-100, ceh-13, ceh-14, ceh-16, ceh-17, ceh-19, ceh-20, ceh-21, ceh-23, ceh-28, ceh-30, ceh-36, ceh-39,
ceh-40, ceh-41, ceh-43, ceh-44, ceh-45, ceh-48, ceh-49, ceh-5, ceh-51, ceh-58, ceh-60, ceh-62, ceh-63, ceh-79, ceh-83, cel-1, cepr-104.2, cept-2, cerk-1, cert-1, ces-2, cest-1.1, cest-1.2, cest-10, cest-15,
cest-19, cest-2.2, cest-2.3, cest-24, cest-25, cest-3, cest-31, cest-32, cest-33, cest-34, cest-35.1, cest-35.2, cest-4, cest-5.1, cest-5.2, cest-6, cest-7, cest-8, cest-9.1, cest-9.2, cex-1, cey-2, cfap-20, cfap-36, cfh-1,
cfim-1, cfim-2, cgef-1, cgh-1, cgp-1, cgr-1, cgt-1, cgt-2, cgt-3, chat-1, chc-1, chca-1, chch-3, chdh-1, che-1, che-10, che-13, che-14, che-3, che-7, chhy-1, chil-10, chil-12, chil-13, chil-14,
chil-17, chil-18, chil-19, chil-21, chil-23, chil-26, chil-28, chil-3, chil-4, chil-6, chil-7, chl-1, chmp-7, chn-1, cho-1, chp-1, chpf-1, chpf-2, chs-1, cht-5, cht-6, chtb-2, chtb-3, chtl-1, chts-1,
chup-1, chw-1, ciao-2B, cic-1, cid-1, cids-2, cif-1, cip-2A, cisd-3.1, cit-1.1, cka-2, ckb-1, ckb-4, ckc-1, ckr-2, cks-1, cla-1, clc-1, clc-10, clc-11, clc-15, clc-17, clc-18, clc-19, clc-2,
clc-20, clc-21, clc-24, clc-25, clc-26, clc-3, clc-30, clc-32, clc-33, clc-5, clc-6, clc-7, cld-1, cld-9, clec-1, clec-100, clec-103, clec-106, clec-107, clec-109, clec-111, clec-119, clec-121, clec-122, clec-123,
clec-126, clec-13, clec-135, clec-138, clec-141, clec-142, clec-143, clec-147, clec-149, clec-15, clec-150, clec-151, clec-153, clec-156, clec-158, clec-159, clec-160, clec-163, clec-164, clec-166, clec-167, clec-17, clec-170, clec-172, clec-175,
clec-176, clec-180, clec-181, clec-182, clec-184, clec-185, clec-187, clec-19, clec-191, clec-193, clec-194, clec-195, clec-197, clec-198, clec-199, clec-2, clec-20, clec-202, clec-203, clec-204, clec-205, clec-207, clec-208, clec-21, clec-211,
clec-212, clec-213, clec-216, clec-217, clec-219, clec-22, clec-221, clec-222, clec-224, clec-225, clec-226, clec-228, clec-231, clec-232, clec-233, clec-234, clec-24, clec-242, clec-246, clec-247, clec-248, clec-249, clec-25, clec-250, clec-251,
clec-254, clec-256, clec-257, clec-258, clec-26, clec-260, clec-261, clec-264, clec-266, clec-3, clec-31, clec-32, clec-33, clec-34, clec-36, clec-38, clec-4, clec-42, clec-48, clec-5, clec-51, clec-53, clec-56, clec-59, clec-6,
clec-64, clec-65, clec-66, clec-67, clec-69, clec-7, clec-70, clec-72, clec-73, clec-75, clec-76, clec-77, clec-78, clec-8, clec-80, clec-82, clec-83, clec-84, clec-86, clec-88, clec-90, clec-91, clec-97, clec-98, clec-99,
clh-4, clh-5, clh-6, clhm-1, clic-1, clip-1, cln-3.1, cln-3.2, clp-1, clp-8, clpf-1, clr-1, cls-2, clu-1, clx-1, cmd-1, cmk-1, cmt-1, cmtr-1, cmtr-2, cnc-1, cnc-10, cnc-6, cnc-7, cnc-8,
cnd-1, cng-1, cni-1, cnnm-2, cnnm-3, cnnm-4, cnt-2, coa-5, cof-2, cogc-1, cogc-5, cogc-6, coh-3, col-104, col-105, col-106, col-107, col-108, col-110, col-111, col-116, col-119, col-120, col-122, col-125,
col-126, col-127, col-13, col-130, col-131, col-135, col-14, col-141, col-146, col-148, col-150, col-151, col-152, col-153, col-157, col-158, col-159, col-160, col-161, col-162, col-163, col-164, col-165, col-168, col-169,
col-171, col-172, col-174, col-177, col-178, col-179, col-180, col-183, col-184, col-185, col-187, col-2, col-33, col-35, col-36, col-37, col-39, col-40, col-45, col-46, col-47, col-49, col-53, col-54, col-56,
col-58, col-61, col-63, col-64, col-65, col-7, col-71, col-75, col-76, col-78, col-80, col-84, col-85, col-89, col-90, col-92, col-96, col-97, col-98, com-1, comp-1, comt-2, comt-3, comt-5, copa-1,
copd-1, cope-1, copg-1, copz-1, coq-2, coq-4, coq-5, coq-6, coq-8, cor-1, cosa-1, cox-10, cox-11, cox-15, cox-17, cox-18, cox-19, cox-6A, cox-6C, cox-7C, cpar-1, cpb-1, cpb-3, cpd-1, cpd-2,
cpf-1, cpf-2, cpg-1, cpg-18, cpg-20, cpg-23, cpg-3, cpg-7, cpg-8, cpi-1, cpi-2, cpin-1, cpn-2, cpna-2, cpr-3, cps-6, cpsf-1, cpsf-2, cpsf-4, cpt-1, cpt-2, cpx-1, cpx-2, cra-1, crb-1,
crb-3, cri-2, cri-3, crld-1, crn-1, crn-2, crn-3, crn-6, cror-1, cror-2, csa-1, csc-1, csk-1, csn-3, csn-4, csn-6, csp-2, csp-3, csq-1, cst-1, cTel3X.1, cTel55X.1, ctf-18, ctf-4, ctf-8,
ctg-1, ctg-2, ctl-3, ctn-1, ctnb-1, ctps-1, ctsa-1.2, ctsa-2, ctsa-3.1, ctsa-4.1, ctsa-4.2, cua-1, cubn-1, cuc-1, cul-1, cul-2, cul-3, cul-4, cul-5, cul-6, cup-16, cup-2, cup-4, cup-5, cus-2,
cut-1, cut-5, cut-6, cutc-1, cuti-1, cutl-1, cutl-12, cutl-13, cutl-14, cutl-16, cutl-17, cutl-18, cutl-20, cutl-21, cutl-22, cutl-23, cutl-3, cutl-6, cutl-7, cutl-8, cutl-9, cwc-15, cwf-19L1, cwf-19L2, cwn-2,
cwp-1, cwp-5, cya-1, cyb-1, cyb-3, cyc-1, cyd-1, cye-1, cyk-3, cyk-4, cyk-7, cylc-1, cyn-1, cyn-10, cyn-11, cyn-12, cyn-13, cyn-15, cyn-16, cyn-2, cyn-3, cyn-4, cyn-6, cyn-8, cyp-13A1,
cyp-13A12, cyp-13A4, cyp-13A5, cyp-13A8, cyp-13B1, cyp-13B2, cyp-14A2, cyp-14A4, cyp-25A1, cyp-25A3, cyp-29A2, cyp-29A3, cyp-29A4, cyp-31A2, cyp-31A5, cyp-32A1, cyp-32B1, cyp-33A1, cyp-33C11, cyp-33C2, cyp-33C3, cyp-33C5, cyp-33C7, cyp-33C8, cyp-33C9,
cyp-33D1, cyp-33D3, cyp-33E1, cyp-33E2, cyp-33E3, cyp-34A10, cyp-34A6, cyp-34A7, cyp-34A9, cyp-35A1, cyp-35A3, cyp-35A4, cyp-35A5, cyp-35B1, cyp-35B2, cyp-35B3, cyp-35C1, cyp-35D1, cyp-36A1, cyp-37A1, cyp-37B1, cyp-42A1, cyp-43A1, cyp-44A1, cysl-2,
cysl-4, cytb-5.1, cytb-5.2, cyy-1, czw-1, D1005.2, D1005.5, D1005.6, D1007.10, D1007.8, D1014.2, D1022.2, D1022.3, D1022.4, D1022.5, D1022.9, D1025.1, D1025.11, D1044.4, D1044.7, D1046.4, D1054.10, D1054.19, D1054.3, D1065.3,
D1081.3, D1081.4, D1081.5, D1086.18, D1086.19, D1086.3, D1086.5, D1086.6, D1086.7, D1086.9, D2005.7, D2007.2, D2007.3, D2021.4, D2023.3, D2023.6, D2030.11, D2030.7, D2030.8, D2045.5, D2045.7, D2045.9, D2062.5, D2085.7, D2096.10,
D2096.12, D2096.5, daam-1, daao-1, dach-1, daf-1, daf-10, daf-11, daf-15, daf-16, daf-18, daf-19, daf-22, daf-28, daf-36, daf-37, daf-38, daf-4, daf-41, daf-6, daf-7, daf-9, dagl-2, damt-1, dao-5,
dap-1, dars-2, dat-1, daz-1, dbd-10, dbd-11, dbd-12, dbd-14, dbd-15, dbd-18, dbd-2, dbd-5, dbd-7, dbl-1, dbn-1, dbr-1, dbt-1, DC2.5, dcaf-13, dcap-1, dcap-2, dcar-1, dcp-66, dcs-1, dct-1,
dct-10, dct-11, dct-12, dct-14, dct-15, dct-16, dct-19, dct-6, dct-7, dct-9, ddb-1, ddi-1, ddl-1, ddl-3, ddn-1, ddo-1, ddp-1, ddr-1, ddr-2, ddx-10, ddx-19, ddx-23, ddx-35, ddx-46, decr-1.1,
decr-1.2, decr-1.3, deg-1, degl-1, degl-2, degt-1, del-10, del-2, del-3, del-4, del-8, del-9, delm-2, denn-4, depd-5, der-2, dex-1, dgk-3, dgk-5, dgn-1, dgs-1, dgtr-1, DH11.5, dhc-4, dhcr-7,
dhfr-1, dhhc-10, dhhc-12, dhhc-13, dhhc-14, dhhc-2, dhhc-4, dhhc-6, dhhc-8, dhod-1, dhp-2, dhps-1, dhs-11, dhs-12, dhs-14, dhs-15, dhs-16, dhs-23, dhs-25, dhs-26, dhs-28, dhs-31, dhs-4, dhs-5, dhs-6,
dhs-7, dhs-8, did-2, die-1, dig-1, dim-1, dip-2, disl-2, div-1, dkc-1, dkf-1, dkf-2, dlat-1, dlat-2, dlc-1, dlc-3, dlc-4, dlc-5, dlc-6, dld-1, dlgr-1, dlhd-1, dli-1, dlk-1, dmd-3,
dmd-6, dmsr-10, dmsr-11, dmsr-13, dmsr-14, dmsr-15, dmsr-16, dmsr-3, dmsr-4, dmsr-5, dmsr-8, dmsr-9, dna-2, dnc-1, dnc-2, dnc-4, dnc-5, dnj-10, dnj-11, dnj-13, dnj-16, dnj-17, dnj-18, dnj-21, dnj-23,
dnj-25, dnj-26, dnj-27, dnj-29, dnj-3, dnj-30, dnj-4, dnj-7, dnj-9, dnsn-1, dock-11, dod-17, dod-18, dod-20, dod-21, dod-24, dod-3, dolk-1, dop-1, dos-2, dot-1.5, dpf-2, dpf-3, dpf-4, dpf-6,
dph-1, dph-3, dph-5, dph-6, dph-7, dpm-1, dpm-3, dpr-1, dpy-14, dpy-2, dpy-20, dpy-27, dpy-28, dpy-31, dpy-4, dpy-5, dpy-9, dpyd-1, drag-1, drd-5, drd-50, drn-1, dro-1, droe-8, drp-1,
drr-1, dsb-1, dsb-2, dsc-1, dsh-1, dsh-2, dsl-1, dsl-3, dsl-6, dsl-7, duo-1, duo-2, duo-3, dur-1, dus-2, duxl-1, dvc-1, dve-1, dyb-1, dyc-1, dyf-11, dyf-19, dyf-3, dyf-4, dyf-7,
dyla-1, dylt-1, dylt-3, dys-1, dzpr-1, E01A2.8, E01B7.2, E01G6.2, E02A10.3, E02C12.10, E02C12.6, E02C12.9, E02D9.1, E02H1.1, E02H1.5, E02H1.6, E02H4.2, E02H4.4, E02H4.8, E02H9.1, E02H9.2, E02H9.7, E02H9.9, E03G2.1, E03H12.5,
E03H12.7, E03H4.2, E04A4.3, E04D5.4, E04F6.15, E04F6.8, eak-3, eakr-1, eakr-2, eakr-3, ears-1, eas-1, eat-16, eat-17, eat-4, eat-5, ebax-1, ech-1.2, ech-3, ech-4, ech-5, ech-8, ech-9, eco-1, ecps-1,
ect-2, edc-3, EEED8.18, EEED8.2, eef-1A.1, eef-1B.1, eef-1B.2, eef-1G, eef-2, eelo-1, eelo-2, efn-2, efn-3, efr-3, efsc-1, eftu-2, EGAP2.2, EGAP4.1, EGAP5.1, EGAP9.3, EGAP9.4, egas-3, egas-4, egc-2, egg-1,
egg-3, egl-13, egl-15, egl-17, egl-2, egl-20, egl-23, egl-26, egl-3, egl-30, egl-38, egl-43, egl-44, egl-47, egl-9, egli-1, ego-2, egrh-1, egrh-3, ehn-3, ehs-1, eif-2alpha, eif-2Balpha, eif-2Bbeta, eif-2Bdelta,
eif-2Bepsilon, eif-2Bgamma, eif-2gamma, eif-3.C, eif-3.E, eif-3.F, eif-3.H, eif-3.I, eif-3.J, eif-6, eipr-1, ekl-1, ekl-4, elac-2, elf-1, elo-1, elo-3, elp-1, elpc-1, elpc-2, elpc-3, elpc-4, elt-1, elt-2, elt-4,
emb-1, emb-27, emb-30, emb-5, emb-8, emb-9, emc-1, emc-2, emg-1, emre-1, end-1, end-3, endu-2, enee-1, enpp-1, enri-2, ent-2, ent-3, ent-5, ent-6, enu-3.2, enu-3.4, eol-1, eor-2, epac-1,
epg-2, epg-5, epg-6, epg-8, epic-2, epic-3, eps-8, era-1, ercc-1, erd-2.2, erfa-1, erfa-3, ergi-3, erh-2, eri-12, eri-3, eri-9, erl-1, erm-1, ero-1, ess-2, esyt-2, etc-1, etfa-1, etfb-1,
ethe-1, ets-10, ets-4, ets-6, ets-8, evl-18, evl-20, exc-1, exc-12, exc-13, exc-14, exc-15, exc-5, exc-6, exc-7, exo-1, exoc-7, exoc-8, exos-2, exos-3, exos-4.1, exos-4.2, exos-7, exos-8, exos-9,
eyg-1, E_BE45912.2, F01D4.5, F01D5.1, F01D5.10, F01D5.2, F01D5.6, F01D5.7, F01D5.8, F01E11.17, F01E11.3, F01F1.14, F01F1.2, F01G10.4, F01G10.5, F01G10.6, F01G10.9, F01G12.1, F02A9.1, F02C12.2, F02C9.1, F02C9.2, F02D10.2, F02D10.6, F02D8.4,
F02D8.9, F02E11.4, F02E11.7, F02E9.1, F02E9.5, F02E9.7, F02H6.2, F02H6.6, F02H6.7, F02H6.71, F07A11.4, F07A11.5, F07B10.4, F07B10.7, F07B7.13, F07B7.8, F07C3.3, F07C4.6, F07C6.2, F07C6.6, F07D3.3, F07E5.12, F07E5.5, F07E5.8, F07F6.1,
F07F6.2, F07F6.8, F07G11.1, F07G11.7, F07G6.2, F07G6.3, F07G6.5, F07G6.8, F07G6.9, F07H5.10, F07H5.13, F07H5.7, F08A7.1, F08B12.4, F08B4.3, F08B6.1, F08C6.5, F08D12.2, F08D12.3, F08D12.4, F08D12.7, F08F1.3, F08F3.1, F08F3.4, F08F3.8,
F08F8.9, F08G12.1, F08G12.11, F08G12.5, F08G2.8, F08H9.2, F09A5.3, F09B12.5, F09B9.4, F09C11.1, F09C12.2, F09C12.8, F09C6.14, F09C6.15, F09C6.16, F09C6.3, F09C8.1, F09E10.5, F09E10.7, F09E5.11, F09E5.12, F09E5.3, F09E5.7, F09E5.8, F09F7.6
